ubiquitin-like protein conjugating enzyme activity (GO:0061650)
Drosophila melanogaster, FlyEnrichr library GO Molecular Function 2018

Set type: genes annotated to a Gene Ontology molecular function

Genes (32):
Ubc2, CG5823, UbcE2M, Bruce, CG3473, Ubc7, CG14739, eff, CG4502, CG40045, vih, Ubc10, CG2574, UbcE2H, Uev1A, Ubc84D, CG5087, Ubc4, ben, Ubc87F, CG10254, CG5440, morgue, CG3356, CG2924,
CG10862, Ubc6, lwr, CG7220, CG17030, CG8188, CG7656
